# cerebellar ataxia, neuropathy, and vestibular areflexia syndrome

Organism: Mus musculus
Source: Alliance of Genome Resources disease annotations
Evidence codes: IEA electronic annotation

A syndrome characterized by adult onset of features ranging from isolated sensory peripheral neuropathy to slowly progressive cerebellar ataxia, neuropathy, and vestibular areflexia that has material basis in homozygous or compound heterozygous pentanucleotide repeat expansion or truncation mutations in the RFC1 gene on chromosome 4p14. Additional associated features include cough and gastroesophageal reflux.

Associated genes (1):
- Rfc1 (replication factor C (activator 1) 1): implicated via orthology, IEA based on RFC1 (Hsa)

Identifier: DOID:0070148
Synonyms: CANVAS; CEREBELLAR ATAXIA WITH NEUROPATHY AND BILATERAL VESTIBULAR AREFLEXIA SYNDROME; hereditary sensory and autonomic neuropathy type 1B; hereditary sensory and autonomic neuropathy, type IB; hereditary sensory and autonomic neuropathy, type I, with cough and gastroesophageal reflux; hereditary sensory neuropathy type 1B
Parent terms: is a hereditary sensory and autonomic neuropathy; is a autosomal recessive disease; is a cerebellar ataxia; is a syndrome; is a gastroesophageal reflux disease; is a Bilateral Vestibulopathy; is a Cough
